Set: PMC6151027-12864 2018 5080 MOESM7 ESM.xlsx-Lipid Synthesis 134 AR-DEGs-Symbol AR
Species: Homo sapiens
Database: Enrichr library Rummagene transcription factors
Study: PMC6151027
Set type: gene sets mined from supplementary tables of open-access papers
Resource: https://rummagene.com/

Genes (137):
- ABCA8 (ATP binding cassette subfamily A member 8)
- ABCB1 (ATP binding cassette subfamily B member 1)
- ABCG5 (ATP binding cassette subfamily G member 5)
- ABCG8 (ATP binding cassette subfamily G member 8)
- ABHD5 (abhydrolase domain containing 5, lysophosphatidic acid acyltransferase)
- ACACA (acetyl-CoA carboxylase alpha)
- ACAT2 (acetyl-CoA acetyltransferase 2)
- ACLY (ATP citrate lyase)
- ACOX2 (acyl-CoA oxidase 2)
- ACSL1 (acyl-CoA synthetase long chain family member 1)
- ACSL4 (acyl-CoA synthetase long chain family member 4)
- ACSL6 (acyl-CoA synthetase long chain family member 6)
- ADH1A (alcohol dehydrogenase 1A (class I), alpha polypeptide)
- ADH1B (alcohol dehydrogenase 1B (class I), beta polypeptide)
- ADH1C (alcohol dehydrogenase 1C (class I), gamma polypeptide)
- ADM (adrenomedullin)
- AKR1D1 (aldo-keto reductase family 1 member D1)
- ALDH1A1 (aldehyde dehydrogenase 1 family member A1)
- APOA4 (apolipoprotein A4)
- APOA5 (apolipoprotein A5)
- APOB (apolipoprotein B)
- BAK1 (BCL2 antagonist/killer 1)
- BCL2L1 (BCL2 like 1)
- BNIP3 (BCL2 interacting protein 3)
- BRCA1 (BRCA1 DNA repair associated)
- CASP1 (caspase 1)
- CD74 (CD74 molecule)
- CD9 (CD9 molecule)
- CEPT1 (choline/ethanolamine phosphotransferase 1)
- CES1 (carboxylesterase 1)
- CES1P1 (carboxylesterase 1 pseudogene 1)
- CHKA (choline kinase alpha)
- CREM (cAMP responsive element modulator)
- CRHR2 (corticotropin releasing hormone receptor 2)
- CTNNB1 (catenin beta 1)
- CYP1B1 (cytochrome P450 family 1 subfamily B member 1)
- CYP8B1 (cytochrome P450 family 8 subfamily B member 1)
- DAB1 (DAB adaptor protein 1)
- DBI (diazepam binding inhibitor, acyl-CoA binding protein)
- DGKZ (diacylglycerol kinase zeta)
- DHCR24 (24-dehydrocholesterol reductase)
- DHCR7 (7-dehydrocholesterol reductase)
- DOLK (dolichol kinase)
- DPP4 (dipeptidyl peptidase 4)
- EGFR (epidermal growth factor receptor)
- ELOVL1 (ELOVL fatty acid elongase 1)
- ELOVL2 (ELOVL fatty acid elongase 2)
- ELOVL5 (ELOVL fatty acid elongase 5)
- ELOVL6 (ELOVL fatty acid elongase 6)
- ENPP2 (ectonucleotide pyrophosphatase/phosphodiesterase 2)
- EREG (epiregulin)
- F2RL1 (F2R like trypsin receptor 1)
- FABP5 (fatty acid binding protein 5)
- FABP5P3 (fatty acid binding protein 5 pseudogene 3)
- FADS1 (fatty acid desaturase 1)
- FADS2 (fatty acid desaturase 2)
- FASN (fatty acid synthase)
- FDFT1 (farnesyl-diphosphate farnesyltransferase 1)
- FDPS (farnesyl diphosphate synthase)
- FDXR (ferredoxin reductase)
- FGF19 (fibroblast growth factor 19)
- FGF23 (fibroblast growth factor 23)
- FGFR3 (fibroblast growth factor receptor 3)
- FN1 (fibronectin 1)
- GBA2 (glucosylceramidase beta 2)
- GNPAT (glyceronephosphate O-acyltransferase)
- GPAM (glycerol-3-phosphate acyltransferase, mitochondrial)
- GPAT4 (glycerol-3-phosphate acyltransferase 4)
- GPC1 (glypican 1)
- GSTA1 (glutathione S-transferase alpha 1)
- GSTA2 (glutathione S-transferase alpha 2)
- GSTA3 (glutathione S-transferase alpha 3)
- GSTA5 (glutathione S-transferase alpha 5)
- HEXB (hexosaminidase subunit beta)
- HMGCR (3-hydroxy-3-methylglutaryl-CoA reductase)
- HSD17B7 (hydroxysteroid 17-beta dehydrogenase 7)
- IGF1 (insulin like growth factor 1)
- IGFBP2 (insulin like growth factor binding protein 2)
- IL16 (interleukin 16)
- IL18 (interleukin 18)
- INSIG1 (insulin induced gene 1)
- ITGB2 (integrin subunit beta 2)
- KDSR (3-ketodihydrosphingosine reductase)
- LCAT (lecithin-cholesterol acyltransferase)
- LDLR (low density lipoprotein receptor)
- LIMK1 (LIM domain kinase 1)
- LIPC (lipase C, hepatic type)
- LPIN1 (lipin 1)
- LPL (lipoprotein lipase)
- LSS (lanosterol synthase)
- LYN (LYN proto-oncogene, Src family tyrosine kinase)
- MC5R (melanocortin 5 receptor)
- ME1 (malic enzyme 1)
- MGST3 (microsomal glutathione S-transferase 3)
- MID1IP1 (MID1 interacting protein 1)
- MOGAT1 (monoacylglycerol O-acyltransferase 1)
- MTTP (microsomal triglyceride transfer protein)
- MVD (mevalonate diphosphate decarboxylase)
- NAPEPLD (N-acyl phosphatidylethanolamine phospholipase D)
- NR0B1 (nuclear receptor subfamily 0 group B member 1)
- PDE8A (phosphodiesterase 8A)
- PDGFA (platelet derived growth factor subunit A)
- PDK4 (pyruvate dehydrogenase kinase 4)
- PEMT (phosphatidylethanolamine N-methyltransferase)
- PIGB (phosphatidylinositol glycan anchor biosynthesis class B)
- PIGC (phosphatidylinositol glycan anchor biosynthesis class C)
- PIGF (phosphatidylinositol glycan anchor biosynthesis class F)
- PISD (phosphatidylserine decarboxylase)
- PLIN1 (perilipin 1)
- PLIN2 (perilipin 2)
- PLSCR1 (phospholipid scramblase 1)
- PNPLA3 (patatin like domain 3, 1-acylglycerol-3-phosphate O-acyltransferase)
- PPARD (peroxisome proliferator activated receptor delta)
- PPARG (peroxisome proliferator activated receptor gamma)
- PPARGC1A (PPARG coactivator 1 alpha)
- PTDSS1 (phosphatidylserine synthase 1)
- PTDSS2 (phosphatidylserine synthase 2)
- PTGDS (prostaglandin D2 synthase)
- PTGS2 (prostaglandin-endoperoxide synthase 2)
- RELB (RELB proto-oncogene, NF-kB subunit)
- SCD (stearoyl-CoA desaturase)
- SELENOI (selenoprotein I)
- SGMS1 (sphingomyelin synthase 1)
- SH3KBP1 (SH3 domain containing kinase binding protein 1)
- SLC27A1 (solute carrier family 27 member 1)
- SLC6A6 (solute carrier family 6 member 6)
- SLCO1B1 (solute carrier organic anion transporter family member 1B1)
- SLCO1B3 (solute carrier organic anion transporter family member 1B3)
- SLCO1B7 (solute carrier organic anion transporter family member 1B7 (putative))
- SOAT1 (sterol O-acyltransferase 1)
- SOCS3 (suppressor of cytokine signaling 3)
- SREBF2 (sterol regulatory element binding transcription factor 2)
- SSPN (sarcospan)
- ST8SIA5 (ST8 alpha-N-acetyl-neuraminide alpha-2,8-sialyltransferase 5)
- STARD4 (StAR related lipid transfer domain containing 4)
- TFCP2L1 (transcription factor CP2 like 1)
- TNFSF10 (TNF superfamily member 10)
